Legius syndrome
Xenopus tropicalis, Alliance of Genome Resources disease annotations

A RASopathy characterized by multiple cafe-au-lait macules and possible skin fold freckling without neurofibromas, optic gliomas, or Lisch nodules that has material basis in heterozygous mutation in the SPRED1 gene on chromosome 15q14.

Identifier: DOID:0070484
Synonyms: LGSS; neurofibromatosis type 1-like syndrome; NF1-like syndrome; NFLS; SPRED1-RELATED DISORDER
Parent terms: is a autosomal dominant disease; is a RASopathy; is a Cafe-au-Lait Spots
Evidence codes: IEA electronic annotation

Associated genes (1):
- spred1 (sprouty related, EVH1 domain containing 1): implicated via orthology, IEA based on SPRED1 (Hsa)
